Organism: Homo sapiens
Source: ChEA3 tissue library, liver
Content: genes co-expressed with the factor in samples of this tissue

Co-expressed genes (300):
ZNF224 ZNF75D SMG1P7 ZNF700 RAP2C RGPD6 RBM6 ATF7IP2 EPB41L5 ADCY10P1 DAB1 MDM2 ZNF493 CENATAC PHF8 ZNF558 RBM5 HSD17B3 PHKA2 GSDMB AGAP4 SRSF11 MST1 CCNT2 MTTP
FYB2 PNISR ZNF160 DCDC1 ZNF761 NKTR EP400P1 ZNF334 RRN3P1 NPIPB4 ZNF875 C5 ZNF548 GOLGA6L4 ZNF10 RAB17 WDR59 C2orf92 BCLAF3 TCF7L2 OFD1 ZNF154 ABCA9 GTF2IP20 DMD
TTLL2 LPAL2 RFPL3S VXN RP11-419C5.2 ZNF799 CMYA5 PALMD CEACAM19 TMEM50B AFDN CCDC146 RNF103 ABCC6P1 CLCN6 RPAIN CHKA ATOSA ABCD4 AGAP6 ZNF529 MALT1 IPO5P1 NAIP ZNF563
CYP4F25P TRIM52 PDCL3P4 LARP1B CPHL1P MST1P2 TEX14BP FGB CEP43 CLUHP3 ZNF211 CCNYL1 GABARAPL1 HDAC6 NSUN6 DCAF5 ZNF248 TAB3 GTF2H2 CEP95 ZNF780B ZNF225 HERC2P9 CLK4 LRP2BP
PTP4A1 ANAPC4 TIA1 NBPF12 MKNK1 GOLGA8B NUDT9 PIGL MIER3 MIA2 PAXBP1 INO80D CRELD1 ZNF441 MRPS6 CCDC150 AFG3L1P ZKSCAN1 RPS6KB1 IMPA1 RGPD3 ALOX12P2 RP11-488L18.4 UBAP1L ANKRD6
EHBP1 FNBP4 AGAP12P CROT N4BP2L2 ZNF189 PLG ABCA5 ZNF280D CFAP70 ZNF141 ZNF345 CACNB2 B4GALNT2 ZNF440 SLC19A3 CCDC125 RP11-166B2.1 IFNAR2 ZNF254 AC074141.3 NR2C1 SLC25A27 SCAND2P RP11-384K6.6
ZNF337 TF LGI4 MST1L MFSD8 TSPYL2 FAM153A PHKG2 OCLN F11 RP11-1023L17.1 NPHP3 RP11-33B1.1 OS9 NFATC3 TRPV1 FAM184A TENM1 TTC17 CDRT4 FAM47E-STBD1 ASRGL1 CFAP44 GAS2L1P2 ZNF682
RP11-231C14.4 FBXO25 NBPF9 RP11-226E21.4 MLEC ZNF23 CCNL2 ALG13 RUFY3 NAV2 CECR2 ZNF550 ERP44 AGAP9 DCUN1D4 TPRG1 CLK1 AKR1C8 TMEM260 SIAH1 RP11-213G2.3 HYOU1 ZNF415 STAT2 SLC9A7
C1QTNF3-AMACR PLGLB1 AP000347.2 CEPT1 ABCD3 TBC1D3K FMO2 CH17-64J14.4 TARDBP NPIPB9 PLEKHH1 THSD7A CPEB2 AP000347.4 CDHR3 GRIP2 ZNF445 SEPTIN7P2 CDK3 PDPK1 ZRANB1 CNTN4 FLVCR2 PDIA5 FBXO11
TNRC6A CPT1B PDPR RP5-875O13.7 POLR1HASP NBPF11 CAPN12 PDE11A ZNF266 TMEM41B NRDC HYCC2 SAXO2 GAS2 LCN9 PRSS46P NAT1 RP1-152L7.5 ZNF140 FOXA1 ZNF518A GOLGA8N PFKFB1 INHCAP SPG7
PTPN3 ABHD18 ZNF443 GCLC IBTK HSP90B1 BMS1P1 WASH6P PDXDC1 CLSTN3 ZC3H14 CSAD ZNF133 GSTA2 FAM193B RP11-295P9.13 MAGI1 ZNF419 CYP2G1P ATG2B CDKL5 RP11-949J7.8 ZNF566 MTND5P1 HERPUD1
ZFP14 MMAA KHDRBS2 PRPF39 CCDC180 ARSL VN1R51P HCAR3 CDK5RAP3 CXCL17 PDXDC2P NUDT7 MBL1P LRP6 HEATR4 FYRD1 TUT4 ATP6AP1L LRRC39 GTF2IP12 RBM25 NBPF15 MYSM1 DEPDC7 HMGB3P10

Transcription factor: ZNF44 (zinc finger protein 44)
